Organism: Gallus gallus
Source: Gene Ontology annotations
Aspect: biological process
Evidence codes: IEA electronic annotation

Genes annotated directly (2):
- GARTL (phosphoribosylglycinamide formyltransferase, phosphoribosylglycinamide synthetase, phosphoribosylaminoimidazole synthetase like): involved in, IEA
- NME1 (NME/NM23 nucleoside diphosphate kinase 1): involved in, IEA

Further genes annotated to more specific terms (275):
SLC4A7, ADK, COX11, KHK, AMPD2, PGLS, A0A8V0ZIN8, ATP1B1, GDA, HINTLA10, ASPDH, AK2, GPD1L, HAAO, ATP5PB, ADCY3, ADAL, ALDOC, TK2, HMGCR, PFKM, ALDOA, ABCC6, AFMID, NUDT15,
GMPR2, ACAT1, PDHX, HK2, HSPA8, ENO4, ENPP1, NME2, NPPC, PFKFB2, ACOT9, ELOVL6, NME6, ALDOB, OXSM, ACSM3, PKLR, ADCY5, PFKP, MT-ATP6, ADCY7, ADA, ACSL5, SAMHD1, PAICS,
ADSL, NADK2, RBKS, NPPA, GPD2, BAAT, ENOPH1, LOC776719, GUCY2C, RAB23, NUDT19, ENO2, ADSS1, MCEE, NMRK2, PRPS2, GUCY1B3, NMNAT3, DGUOK, ACACA, ACLY, FAM210B, ATP6V1A, GNAI3, DCAKD,
PGD, PMVK, NME5, TKT, GUCY2D, ATP5H, DCK2, PNP, PARP1, GPAT4, CLPX, MT-ATP8, ATP5B, AK4, IDH2, PRPSAP2, BPGM, DLAT, ACOT1L, ACSS1A, NADSYN1, SARM1, NT5M, A0A8V0Z941, MTNAP1,
ATP5E, NT5DC4, ACOT7, BCKDHB, GUCY1B4, PPCDC, ELOVL7, APRT, NADK, GCDH, SLC25A22, ACSS1B, PGK2, LOC431640, ATP6V1B2, PANK2, PDHA2, ME1, MVK, PRPSAP1, TALDO1, CECR1, NUDT12, IMPDH2, GART,
ATP5G1, AK1, NUDT8, ATP5F1AZ, HK3, ATIC, NMNAT1, MDH2, DLD, ACOT6, PGAM1, MYH7, ADCY2, GOT1, DBT, ACSL1, ATP5L, ATP5C1, PANK3, NUDT5, ACOT12, PCCA, NMNAT2, NT5C1B, PANK4,
QPRT, LOC107057318, ENPP3, OARD1, HMGCS2, ACSL6, NT5C2, IDH1, AHCYL2, ACSM4, GUCY1A3, FAR1, KMO, MUT, NPR2, ALDH1L2, KYNU, PARG, A0A8V1ACL2, PAPSS2, NME7, PFKL, SLC2A9, ADCY9, LOC418114,
CKB, ATP5D, ENO1, ATP5F1AW, GMPS, ENTPD4, HK1, GPI, PDE9A, SLC25A13, PDHB, DCK, ACOT8, SHMT1, ATP5I, MFN1, ATP5J, PPCS, DGAT2, SLC25A12, AMPD1, ACSS2, ADPGK, NT5C1A, XDH,
MVD, ATP5J2, STOML2, NUDT2, PRTFDC1, ENTPD7, ACSL3, RPEL1, AHCY, NT5E, H6PD, SHPK, AMPD3, ADCY1, ADCY6, EFL1, NOCT, PAPSS1, LOC770392, HPRT1, AHCYL1, LOC107055115, EPHA2, MRI1, IDO2,
PPAT, LOC428872, ACSM5, NME3, CTNS, SUCLG2, ADCY8, GOT2, RAN, OPA1, MDH1B, HINT1, BLOC1S6, GAPDH, ATP5O, MTHFD1, BCKDHA, ACACB, MLYCD, ENO3, NAMPTP1, AK3, LOC112531842, GUCY1A2, ATP5G3,
RHOQ, APIP, NUDT1, ADI1, ATP5G2, RPIA, URAH, LRRK2, GCK, OGDH, ACSL4, LOC769866, NNT, ELOVL4, HMGCS1, TPI1, ACOT11, DPYD, APRTL, HKDC1, LOC101747367, NAPRT, CARMIL1, ADSS2, NME8

GO term: purine-containing compound metabolic process
The chemical reactions and pathways involving a purine-containing compound, i.e. any compound that contains purine or a formal derivative thereof.
Identifier: GO:0072521
Synonyms: purine and derivative metabolic process; purine-containing compound metabolism
Parent terms: is a metabolic process
Child terms with annotated genes: purine nucleobase metabolic process (15); purine nucleotide metabolic process (193); acyl-CoA metabolic process (54); coenzyme A metabolic process (13); purine nucleoside bisphosphate metabolic process (3); purine nucleoside metabolic process (22); urate metabolic process (4); purine-containing compound biosynthetic process (139); purine-containing compound catabolic process (54)
